Organism: Homo sapiens
Source: Probes & Drugs

Targets (7):
- TACR2 (tachykinin receptor 2): biochemical pActivity 6.48
- OPRM1 (opioid receptor mu 1): biochemical pActivity 6.26
- HRH2 (histamine receptor H2): biochemical pActivity 6.07
- GNRHR (gonadotropin releasing hormone receptor): antagonist; biochemical pActivity 7.92; cellular pActivity 6.47
- HDAC6 (histone deacetylase 6): biochemical pActivity 6.28
- OPRD1 (opioid receptor delta 1): biochemical pActivity 6.26
- OPRK1 (opioid receptor kappa 1): biochemical pActivity 6.26

Compound: WAY-207024
